# manchette

Organism: Mus musculus
Source: Gene Ontology annotations
Aspect: cellular component
Evidence codes: IBA biological aspect of ancestor; IDA direct assay; IEA electronic annotation; IMP mutant phenotype; ISO sequence orthology

A tubular array of microtubules that extends from the perinuclear ring surrounding the spermatid nucleus to the flagellar axoneme. The manchette may also contain F-actin filaments.

Genes annotated directly (31):
- Tmco5a (transmembrane and coiled-coil domains 5A): located in, IDA PMID:31393949
- Cfap70 (cilia and flagella associated protein 70): is active in, IMP PMID:37352829
- Ift88 (intraflagellar transport 88): located in, IDA PMID:34124066; IDA (part of spermatid) PMID:35587122; IDA PMID:37352829
- Ccdc181 (coiled-coil domain containing 181): located in, IDA PMID:28283191; IDA PMID:39019207; IDA PMID:39245650
- Strbp (spermatid perinuclear RNA binding protein): located in, IDA PMID:9674995
- Snapin (SNAP-associated protein): located in, IDA (part of spermatid) PMID:31146259
- Pacrg (PARK2 co-regulated): located in, IDA (part of spermatid) PMID:25715396
- Dnai1 (dynein axonemal intermediate chain 1): located in, IDA PMID:37352829
- Cep131 (centrosomal protein 131): located in, IEA
- Lztfl1 (leucine zipper transcription factor-like 1): located in, IDA (part of spermatid) PMID:34023333
- Spag16 (sperm associated antigen 16): located in, IDA (part of spermatid) PMID:25715396
- Ppp1r42 (protein phosphatase 1, regulatory subunit 42): located in, IDA PMID:18237440; IDA PMID:19886865
- Ccdc38 (coiled-coil domain containing 38): located in, IDA (part of spermatid) PMID:35587122
- Spag17 (sperm associated antigen 17): located in, IDA PMID:29690537
- Ift20 (intraflagellar transport 20): located in, IDA PMID:29690537
- Odf1 (outer dense fiber of sperm tails 1): is active in, IBA | located in, IDA PMID:31475146
- Cfap53 (cilia and flagella associated protein 53): located in, IMP PMID:34124066
- Spmip6 (sperm microtubule inner protein 6): is active in, IBA | located in, IDA PMID:18163442; IDA PMID:31504408
- Iqcg (IQ motif containing G): located in, IDA PMID:24849454
- Spag6l (sperm associated antigen 6-like): located in, IDA (part of spermatid) PMID:31146259
- Rimbp3 (RIMS binding protein 3): colocalizes with, IDA PMID:19091768; IBA
- Cfap61 (cilia and flagella associated protein 61): located in, IDA PMID:37352829
- Actr1a (ARP1 actin-related protein 1A, centractin alpha): located in, ISO
- Ccdc42 (coiled-coil domain containing 42): located in, IDA PMID:31475146
- Ran (RAN, member RAS oncogene family): located in, ISO
- Stk33 (serine/threonine kinase 33): located in, IDA PMID:29155043
- Spef2 (sperm flagellar 2): is active in, IBA | located in, IDA (part of spermatid; part of testis) PMID:19889948
- Meig1 (meiosis expressed gene 1): is active in, IBA | located in, IDA (part of spermatid) PMID:25715396
- Lrguk (leucine-rich repeats and guanylate kinase domain containing): located in, IDA PMID:25781171
- Cfap221 (cilia and flagella associated protein 221): located in, IDA PMID:29690537
- Dync1h1 (dynein cytoplasmic 1 heavy chain 1): located in, ISO

Identifier: GO:0002177
Parent terms: is a cellular anatomical structure; part of microtubule cytoskeleton
